# ARID5A (AT-rich interaction domain 5A)

Organism: Homo sapiens
Source: ChEA3 tissue library, muscle
Content: genes co-expressed with the factor in samples of this tissue

Co-expressed genes (300):
NR4A1, ZFP36, ELL, USP36, IRF1, C11orf96, MAFK, SIK3, NR4A2, DUSP8, KLF2, RNF122, ITPKB, BAG3, SELE, AVPR1A, DOC2B, MIDEAS, DUSP1, TNFRSF1B, SPI1, KDM6B, SEMA4A, NFIL3, DGKD,
ULK1, DENND3, ADAMTSL4, ETS2, BTG2, SOCS3, CCDC9, APOLD1, PNRC1, WBP2, PGS1, ZNF276, DLGAP4, GNA15, MAP3K14, ACKR1, PPP1R15A, STAT5A, JUND, FGR, CSRNP1, PLEKHG1, STAT3, PIM1, ABTB1,
RFX2, XIRP1, RALGDS, NOS3, NFKBIA, APOBR, HSPA1A, KDM2A, FBXO31, FGD3, NFATC2, CYTH4, ARHGAP27, NBEAL2, KLF6, OSM, BRD4, PLEKHM2, ATG2A, NCF4, HSPA1B, PFKFB3, PIK3R5, ALOX5, PPP1R27,
RUBCN, ZFAND5, KLHL21, MYO1G, PLB1, MMP25, ANXA11, CST7, FOSB, CD53, HK3, CASKIN2, IL3RA, PTPRE, HDC, CREB5, JUNB, MEF2D, MAP2K3, HCLS1, ITGAX, ADAMTS4, SBNO2, NPIPB3, NPIPB5,
ARHGEF7, CSF3R, C5AR1, SLA, PER1, NFATC1, BHLHE40, GPR132, MECP2, MLXIP, RNF19B, NCF2, SPRY1, INPP5D, TBC1D17, CLASRP, HSPA7, TOM1, GTF2IRD1, RRAD, CXCR1, CRTC2, NFIC, RNPEPL1, KLHDC4,
SUSD6, MOB2, NPIPB4, GJA4, ITPKC, LRRFIP1, TATDN1P1, MIDN, ARHGAP26, KLF4, ITGAM, NCF1C, STX4, LCP2, MXD1, DLL4, ZHX2, RANBP10, MAST3, CEBPB, RHOB, CD93, SAMD4A, LILRB2, DYSF,
FCER1G, SLC11A1, DNAJB1, MAST2, MAP3K8, TRIB1, CAMTA2, CRTC3, GALNT16, CHRDL2, WIPF3, RRP12, ATP6V0A1, RP11-120K18.3, TJAP1, TRPM2, ADAM8, DNAH17, IL18RAP, RPS16P5, P2RY8, RAB11FIP3, CCDC88B, SAMSN1, HCK,
AC008984.7, YY1AP1, NLRP3, JMJD6, RUBCNL, IER5, SERPINB1, CYTH1, BICRA, SLCO4A1, CEBPD, SLC25A28, GADD45B, PLEK, PIM3, PHYKPL, LAPTM5, ADAMTS9, ADGRG3, ZC3H3, IL1R2, SMTN, MKNK1, SNN, FAM131A,
BIN2, LILRB3, FOSL2, JUN, RP1-229K20.8, RP1-229K20.5, S1PR4, KLHL30, EHBP1L1, SEMA4D, WDFY4, PER2, FBRSL1, SH3TC1, EVA1C, PITPNM2, RP11-354B3.1, STAT5B, S100A9, HSPB8, CXCL2, NR1D1, NPIPA1, ICOSLG, ARHGAP17,
PLA2G6, LONRF3, GDNF, CEACAM4, ZBTB7A, FAM107A, MCL1, SOX7, RAD17P2, ARHGAP30, DGKZ, AMZ2P2, TREML5P, CD55, SEC14L1, RP11-117N2.2, DIAPH1, TRIM63, MAU2, SLC9A8, KMT2B, JAML, KLC2, SLC25A37, RP1-229K20.9,
MTND4P22, ZBTB17, DAB2IP, TESK1, RP11-631M6.3, APOBEC3A, SLED1, HSF1, MTND5P24, NOD2, ZCCHC14, RAMP3, RPS20P22, RP1-168P16.3, MAP7D1, ZNF385A, SPTBN4, USP20, WAS, MYO1F, BCL6, AK3P5, RP1-21O18.3, MNT, CBX7,
ILKAP, SLC66A2, CYTIP, MAFG, MARK2P8, GMFG, PSTPIP1, AKAP13, CX3CL1, UBALD1, MAPKAPK2, PEBP1P3, RELT, MAFF, ZBTB48, CTD-3088G3.8, ABLIM2, IGHMBP2, PTPN23, LIPN, PHF2, PKD1P6, CD300E, ZNF213, PCIF1
